Neurodevelopmental delay-congenital heart defects-intellectual disability syndrome
Homo sapiens, Orphanet rare diseases and associated genes

Identifier: ORPHA:662234
Parent terms: is a Multiple congenital anomalies/dysmorphic syndrome-intellectual disability; is a Genetic multiple congenital anomalies/dysmorphic syndrome-intellectual disability

Associated genes (1):
- SPEN (spen family transcriptional repressor): disease-causing germline mutation(s), PMID:33596411
